microRNA: rno-miR-224-5p
Species: Rattus norvegicus
Database: miRDB v6.0
Method: targets predicted by MirTarget, scored from 50 to 100; a score above 80 is most likely real

Predicted targets, score 80 to 90 (55):
Abhd3 Adam17 Ak1 Amz2 Ap2m1 C1h19orf47 Ccdc117 Cdk9 Cyb561a3 Elovl6 Elp6 Gimap9 Gpc4 Gpm6a Gria2 H3f3b Hnrnpu Hs6st3 Ift81 Igf2r Irx2 Kansl3 Kat6a Kcnh1 Kcnmb3
Kif23 Klhl42 Marf1 Mbnl2 Nap1l5 Neu1 Notum Npr1 Nrxn3 Pabir2 Pax9 Pdgfra Pigc Pik3c2a Plpp3 Prkx Psap Sh3bp5 Slc35a1 St8sia1 Taf8 Tmem26 Tmem69 Tmprss7 Ttc9
Ube2n Ubqln2 Vps35 Zfhx4 Zfp207

Predicted targets, score 90 to 100 (14):
Prpf4b Tmem9b Ptx3 Acsl4 Hoxd10 Dnm1 Pctp Zdhhc20 Ubap2l Foxi1 Mkrn2 Smad4 Pcmtd2 Rnf38
